Organism: Homo sapiens
Source: Enrichr library PheWeb 2019
Set type: genes mapped to variants associated with a trait
Resource: http://pheweb.sph.umich.edu/

Genes (24):
EN1, SMAD4, KIAA0825, TALDO1, RP11-1102P16.1, SLF1, ANKEF1, NEIL3, NELL1, CDKN1A, TRPM3, KCNE1, PTH2R, MEX3C, NDRG4, DPY19L2, C4orf33, PRKRIP1, C14orf132, ZNF557, SPATA8, SYK, ENSG00000272781, MDGA2

Gene list: Malignant neoplasm, other
